# Leber congenital amaurosis 13

Organism: Mus musculus
Source: Alliance of Genome Resources disease annotations
Evidence codes: IEA electronic annotation

A Leber congenital amaurosis thatis characterized by mild or absent hyperopia, transient improvement of visual acuity, and eventual macular atrophy with severe disease progression and has material basis in mutation in the RDH12 gene on chromosome 14q23.3.

Associated genes (1):
- Rdh12 (retinol dehydrogenase 12): implicated via orthology, IEA based on RDH12 (Hsa)

Identifier: DOID:0110330
Synonyms: LCA13; RDH12-RELATED CONDITION
Parent terms: is a autosomal dominant disease; is a autosomal recessive disease; is a Leber congenital amaurosis
